urate biosynthetic process
Macaca mulatta, Gene Ontology annotations

The chemical reactions and pathways resulting in the formation of urate, the anion of uric acid, 2,6,8-trioxypurine.

Identifier: GO:0034418
Synonyms: urate biosynthesis; urate formation; urate synthesis; uric acid biosynthetic process
Parent terms: is a small molecule biosynthetic process; is a urate metabolic process; is a purine-containing compound biosynthetic process
Aspect: biological process
Evidence codes: IEA electronic annotation

Genes annotated directly (1):
- PRPS1 (phosphoribosyl pyrophosphate synthetase 1): involved in, IEA
